# LUF 5834

Organism: Homo sapiens
Source: Probes & Drugs

Targets (4):
- ADORA2B (adenosine A2b receptor): cellular pActivity 7.92
- ADORA3 (adenosine A3 receptor): cellular pActivity 6.27
- ADORA1 (adenosine A1 receptor): biochemical pActivity 8.34; cellular pActivity 8.59
- ADORA2A (adenosine A2a receptor): cellular pActivity 7.55
